regulation of nuclear-transcribed mRNA catabolic process, nonsense-mediated decay
Rattus norvegicus, Gene Ontology annotations

Any process that modulates the frequency, rate or extent of nuclear-transcribed mRNA catabolic process, nonsense-mediated decay.

Identifier: GO:2000622
Synonyms: regulation of mRNA breakdown, nonsense-mediated decay; regulation of mRNA catabolic process, nonsense-mediated; regulation of mRNA catabolism, nonsense-mediated; regulation of mRNA degradation, nonsense-mediated decay; regulation of nonsense-mediated mRNA decay; regulation of nuclear mRNA catabolic process, nonsense-mediated decay
Parent terms: is a regulation of mRNA catabolic process
Regulates: regulates nuclear-transcribed mRNA catabolic process, nonsense-mediated decay
Child terms with annotated genes: negative regulation of nuclear-transcribed mRNA catabolic process, nonsense-mediated decay (9)
Aspect: biological process
Evidence codes: IEA electronic annotation; ISO sequence orthology

Genes annotated directly (4):
- Casc3 (CASC3 exon junction complex subunit): involved in, ISO
- Eif4a3 (eukaryotic translation initiation factor 4A3): involved in, IEA; ISO
- Magoh (mago homolog, exon junction complex subunit): involved in, ISO
- Rbm8a (RNA binding motif protein 8A): involved in, IEA; ISO

Further genes annotated to more specific terms (9):
- Secisbp2 (SECIS binding protein 2)
- Pabpc1 (poly(A) binding protein, cytoplasmic 1)
- A1cf (APOBEC1 complementation factor)
- Hnrnpab (heterogeneous nuclear ribonucleoprotein A/B)
- Apobec1 (apolipoprotein B mRNA editing enzyme catalytic subunit 1)
- Upf3a (UPF3A, regulator of nonsense mediated mRNA decay)
- Syncrip (synaptotagmin binding, cytoplasmic RNA interacting protein)
- Dhx34 (DExH-box helicase 34)
- Nbas (NBAS subunit of NRZ tethering complex)
